Organism: Homo sapiens
Source: Harmonizome dataset TISSUES Text-mining Tissue Protein Expression Evidence Scores (part 2 of 2)
Set type: tissue
Association: protein-tissue associations from automated text-mining of biomedical literature
Measurement: association by text-mining

Genes, continued:
RETREG3, FAAH, ADAM12, TENT4A, NFE2, CNTF, SLC6A6, CD163L1, DOK2, DCX, SERPINE2, RAB21, JDP2, RHOU, SPIRE1, RP9, NTF3, SIRPB1, MAP2, IGFBP3, S1PR2, FFAR4, TBC1D23, FOXO4, ITGAV,
FKBP4, LIPA, GLRA1, GNG12, DNAJC5, TG, VILL, GAD2, PIAS3, PLP1, JUNB, RAB1A, MYBBP1A, IDE, RRAS, MAP3K5, STXBP1, SLC35G5, MED10, CD3E, CYP2B6, GALC, TFEB, SEMA3A, RAB20,
KRT7, GTPBP1, WNT3A, OAF, PTH1R, SSR1, MAP4, SEH1L, GP5, IHH, RHO, ACO1, BACE1, MIR4315-2, MIR4315-1, SREBF1, OAS1, BCL6, OLIG2, CYB561A3, GP2, NPC2, CRYAB, MEPE, NUCLEOLIN,
PHEX, ACE2, HOOK3, GPR55, SIGLEC16, PDCD1, TAP1, LHCGR, ATG7, CAMK2G, DLX5, SLC48A1, MMD2, FGF23, TFE3, PDCD1LG2, CLEC3A, KCNN4, CDK4, KRT5, ACAN, CPXM1, NOC4L, EPHB4, TFR2,
HJV, CHN2, MARCHF3, KCNJ2, PLA2G2E, KNTC1, IPO7, P2RY12, KLF4, SNX10, NOG, PCSK1, ID2, PTBP2, CHAT, ABCA7, BDKRB1, CORT, RPS6KA1, PON3, HIGD1A, HEBP1, UFM1, LGALS4, HPS1,
LCP1, LGMN, HCAR1, SLC9B2, SLAMF8, SORT1, MPEG1, GBP5, ESX1, COLEC12, SFTPA1, OTULINL, SOD1, SGPL1, RDH8, NFKBIZ, CAMKK2, PTBP1, DES, MRPL13, PKN2, UCP2, SPON2, CEP120, PROK1,
LIPG, VEGFB, ISOC1, ATP11A, BMP4, CTTN, IAPP, LCE1C, MAP2K4, AEBP1, SIRT2, DSG3, IFT70B, PAX2, FLG, MORN2, PTPRZ1, MAVS, CLIC1, HNRNPD, EMP1, ANKH, HGF, RS1, RGS10,
MMGT1, HIGD2A, NEU4, HEXD, ABHD12, TNFSF14, PTGES2, CNTN5, CIMIP1, NAGLU, CTSO, RHOB, SLC29A3, H2BC7, H2BC4, TMEM176B, NPY, BTLA, COL18A1, MYDGF, TNFSF15, GRM5, LRRK2, STX11, CCN1,
BNIP3, ICAM5, NIT1, SAMD8, HDAC3, IFIH1, NAA11, NF1, ACHE, NPHS2, CYP1B1, OR1L1, SPINK5, CA4, NUDCD2, CALB1, KRT14, PALLD, RAE1, SCN10A, SLC7A11, ULK1, CYP24A1, KMO, CPD,
LINC01565, CHGA, HTRA1, DNAJA2, SNX5, LTBP3, CSF2RB, MNX1, ATP6V1A, EIF4EBP1, ANKRD49, BMPR2, CARHSP1, TAB3, CBLIF, LCN9, PDGFD, P2RX2, GPR85, APLNR, ABHD6, VCP, SIK3, TNFSF12, HAAO,
PTGES3, RTN4, ASS1, MAP2K2, BEAN1, FTSJ1, HNRNPL, STAP1, LAG3, PRKN, TRIO, OSBPL3, CLEC4M, SLC39A4, CAV2, CMPK2, PVALB, SLC15A3, STAB2, P2RX1, CMKLR2, FLT4, FLNA, ZFP36L2, DNAJB1,
ALOX15B, LRRC4C, USP18, TRAF3, ARRB2, ADAM9, PDIA3, RGS18, CLPP, IL36G, DEFB114, ACO2, DEFB106B, GAB3, TMEM126A, RAB40C, AKAP17A, SLC7A2, TMEM64, BCS1L, DUSP4, ORAI1, LANCL2, NRG1, NTF4,
NAPSA, POLR1A, ZNF202, PKIB, GAP43, SLC7A6, DPP7, KLRA1P, TAF8, NMB, IRS1, STEAP4, GLRX, GOLM2, CTSH, BCL3, PDLIM7, RNF31, ABCD3, ZSCAN10, TRPM1, SERPINA5, DEF6, KIRREL3, SCD,
SLC1A1, PYGB, TGFBR2, ST6GALNAC4, SFRP1, PYGL, INO80D, FASN, AIMP1, OLIG1, AKAP5, LRP6, PYGM, GPR162, STARD4, PENK, SH3GL2, GPR17, ARSA, CDK5, P2RX3, TP63, UBE2H, ANAPC16, ANXA7,
ARL6IP4, KIRREL2, STUB1, CLPB, PSME4, IDUA, CCRL2, RBX1, FGFR3, TGFBR1, ADNP, FOXP1, CCL27, MMP11, LPXN, PSEN2, EIF3CL, PELI1, NCAN, GAD1, CD101, C1QC, HEXA, MAGEB18, GPR63,
ABCD1, PRAMEF10, ADAMTS4, CNST, PDGFRA, NID1, LIFR, GRIN2B, ABCA5, DHDH, ELP6, ZNF335, TICAM2, TAB2, H2BC26, H2BC18, ARHGEF5, S1PR5, H2BC9, KCNA5, RIPK3, H2BC5, PLEC, TRPV4, HNRNPM,
TARDBP, ZBP1, HPGDS, CASP7, H2BC1, STXBP2, HTRA2, CLEC4F, ATP6AP1, TRAF5, RAB30, ABCA6, CLTA, REV1, KRT20, IGFBP5, ZFP36L1, PKD2L1, ELOVL4, SRR, NMBR, SYT7, ST6GALNAC3, PSMA5, SWAP70,
DOK3, RGS2, SIRT6, CHUK, SDF4, PSG9, STK4, KREMEN2, EMP3, CALD1, LENG9, MPV17, DVL2, EDN3, ARHGAP27, ENDOU, SHKBP1, TMEM11, NLRX1, KDM8, GPR15, SMOX, NET1, GALP, PSG6,
DGKQ, GTPBP2, LGTN, IARS1, ADRB1, SCN8A, SLC5A3, HSPB1, BLNK, ATP5F1E, MAF1, HERC4, NOTCH2, PRCP, DNAJC7, NLRC3, VAMP3, NSDHL, RICTOR, PPIC, ERP29, SAMD1, LTBP2, CDH2, PPP3R1,
AKT2, NOTCH2NLA, SOX9, FSHR, SYF2, CLN3, TTL, CD5L, RBM14, CRIP1, MMP24, ZNF83, DCAF7, ZC3H7A, HDAC8, THNSL2, RBPJ, PDE1B, ASAP1, BCAR1, FRZB, ZFAND5, PCTP, CTSF, MRC2,
SGMS2, APEH, PDCD5, GPR176, LRRC8E, ATG9A, TCEAL4, KLRF1, PRKCH, ITIH2, ABCG4, FGFR2, ENDOG, TSPAN14, STIP1, EIF3C, PTX3, MSX2, IFI44, SLC7A7, ARPP21, GBP4, NT5C, INPPL1, STAP2,
HDAC6, C1QTNF6, ACSL1, PILRB, ABCC1, DUSP8, MEST, PTPN2, SPAG7, CDC42EP5, SMNDC1, SOX2, SLC6A4, GADD45A, GDF15, MAN2B1, ADAMTS5, APOD, HEPH, UPF2, APOM, TRIM13, NAGPA, EFNB1, ABCA3,
IGF2R, B4GALNT2, E2F5, SARM1, COL23A1, CDKN2D, TRPV2, ARHGEF2, BEND5, RB1, RPL27A, CYP7A1, COMP, YY1, RBM4, SDHB, KLK3, MS4A7, ASAH1, CTF1, HSPA5, SIK1, IVL, SMTN, CUBN,
PPARGC1B, DEFB126, NUP85, ITIH1, DYNLRB2, PRSS33, XKR9, SRXN1, VENTX, SORL1, PLEKHO1, MAP3K11, BMPR1A, EFEMP1, GIP, BTN2A2, CLEC9A, KIF1C, UACA, GNG11, CD2AP, CALB2, SPON1, MGARP, SNN,
DZIP3, NAPSB, FKBP7, FKBP9, SCARA5, NBPF12, UNC5B, DDIAS, CDON, RAB37, RAB33A, HYLS1, RPL7P32, RPL26, HPD, PRKDC, ERMN, ASL, PTK2, LAPTM5, MICAL2, IFNA8, FKBP6, PPCDC, FXR1,
ALPK1, CD300C, ITFG2, TP53I13, TFPI2, LTBP1, CDR1, DUSP6, STARD10, ATP10D, DEFB124, FKBP3, CCND3, PIEZO1, ATOX1, NLRP4, TWIST1, PLCL1, NANP, OSBPL1A, TAGAP, RHBDD3, CSE1L, ABCG5, SHD,
PDPN, SLC7A4, IDI1, DDX60, IGFBP1, DRG1, PDXDC1, HTR7, IFNA4, RASSF6, LIX1, MIR9-1HG, MCRIP2, TRPV5, SDHAF2, POU2AF1, GJB1, CALCRL, DUT, PLA2G4C, GLYCAM1, FHIT, NOTO, ASGR1, ZCCHC7,
DGKA, PSMD4, COPZ2, HTR2B, LARP7, GCAT, PLGLB1, KYNU, PTPRE, TRADD, PSMA6, CCKBR, PLA2G2F, GPT, ADAM22, GZMH, PLD4, NCAM2, IFI27, CAPSL, ALDH3A1, RBM33, FKBP10, SH3BP5, G6PC2,
EXO5, HLA-DQB2, CLN6, MDC1, IDH2, LAD1, HHLA2, PDPR, ARFIP2, HLA-F, HCG4P11, SLC30A1, FUS, NIPBL, LRFN4, TBC1D25, DTYMK, TUBAL3, OXCT2, PLSCR4, RAMP1, ZNF384, APPL1, AXIN1, TRIM5,
ELF3, TWSG1, CARD6, BLM, RPAP2, SIRT5, KIR3DL1, MPZ, COL25A1, ATP6V0D1, ANXA2R, PDP1, SLA, TUBA1A, PGR, PANX2, MREG, NEK8, KCTD9, EEF1A2, PLVAP, UBE2K, SLFN13, KCNA1, SLAMF9,
IGFBP4, THOC5, PLIN4, MAN1A2, GASK1B, GLMP, MED31, FKBP2, DFFB, HM13, UTS2R, CYP1A2, CYB561, ASGR2, CSRP2, ASIC1, RBP1, NKRF, SLC17A9, TMEM123, CBX5, EBF2, BIRC2, DMD, MAP1B,
TMBIM6, CACNB3, BTN2A1, BCAN, EGFL6, ADAMTS3, NAIP, CSNK2B, C11orf21, SELENOW, HADH, CDC42EP3, TMEM131, HOXA1, METTL14, RACK1, CHML, UBA3, KRT10, RNF185, PRP4K, OXCT1, DEFB127, SKA3, TLK1,
GFER, UTY, KLF10, IKBKE, MRPL1, UCP1, SRSF10, RNASEL, DICER1, SLC25A20, OSBP, ZNF699, EEF2, ICAM4, PPIB, MORC3, PLIN5, ADM2, MYL7, ANKRD23, PLSCR3, FABP5, GAS1, MAK16, KCNN3,
SLC4A1AP, SSTR2, MIA2, RGS12, ALYREF, CPAMD8, ECE1, RXFP2, SLC22A7, RAB32, GRIK1, ANGPTL2, PSTK, CA10, TSC22D3, CA8, FLYWCH1, ELOVL6, CCN3, YKT6, RIMS3, AK7, IRS2, SKIC2, KCNAB3,
GJC2, BZW1, KDM5D, MAP4K5, DUSP16, SELENOS, EBAG9, SLC1A5, SLC17A7, PRKD3, CSPG4, JAG1, FOXO1, SSTR5, PLK4, PITPNM3, VPS33A, NSFL1C, IL18RAP, GALNS, SMURF1, MAP3K13, CHST7, RBP4, CORIN,
WNT10B, TAF12, HSD17B1, HSPA14, HDAC1, CLDN18, FCAMR, PTN, ALDH3B1, CBY1, NQO1, RHOF, XRCC6, MARCHF8, IGF2, CA13, DNASE1L3, MBNL3, KRT31, SFRP2, APOBEC1, GNPTG, ECSIT, MIB1, PDC,
AQR, HIVEP3, ABCG8, NTS, BAG6, HSPA12A, PLXNB1, ANLN, DDHD2, TNFRSF9, PPP2R2D, NONO, SNX17, GUK1, LPAR6, IGKC, CDNF, PYGO2, SULT2B1, BMP5, MUL1, GPR65, DUSP5, GRIA4, TBX1,
LDHD, ABCA2, ATP6V1C1, SSTR1, MMP19, CDR2, TAC4, TREML4, OGN, MIR21, ASPRV1, PKNOX1, CDC27, KLF13, MTSS1, COL26A1, VASH1, TRIM22, RCSD1, ABCB11, OCM, FLVCR1, ZNF185, DEFB105B, SNCA,
SLC44A1, FYCO1, KCNA3, ALDH1A2, SLC29A2, CLDN11, DCAF13, GLI2, PARP14, NQO2, CRPPA, TRAIP, NEFH, RGS8, FHL2, PSAP, LIMD1, MDM2, ZNF446, SPATA21, NLRP2, TCERG1L, NT5C1A, ST6GALNAC5, ATP7A,
XPA, MAOB, GALE, STC1, MAOA, DHX33, SQLE, MTX3, DPAGT1, SLFN5, MAP1LC3A, ADCY9, THRA, SLC38A1, TMEM200C, NME3, TMEM200A, SLC7A13, FGD6, AKNA, NEB, CIDEC, SPEG, NDUFB11, ST8SIA6,
TMEM26, BAG4, ZFP36, OASL, HSP90AB1, XRN2, OVGP1, TSPAN32, FST, RAB5C, HSPE1, GCSH, SFTPA2, HSPA4L, MGMT, CRB1, RGN, BCL11B, PYHIN1, NDUFS4, MAP1LC3B, FAT1, STARD3, MCOLN2, OCM2,
CYBRD1, HIVEP2, C9orf72, GMFB, APOC1, DMBT1, GRM2, RPTN, SC5D, HSD11B1, HSD11B2, ENGASE, SBK1, NCOR1, KCNAB2, WTIP, DNASE2, MBD2, STK33, PPM1D, GPR78, SLC39A1, SLC18A2, CNN3, STAR,
RPL13A, MKNK1, TMPRSS6, MTCH2, KCNJ10, HYOU1, CDH13, ATF1, ADAM15, MARK2, HPS4, BMP3, DNASE1L1, IL36R, ASCC2, CCR10, RCOR2, SNTB1, MAP3K7CL, HNF4A, SLC10A1, SYN1, CIAO2A, TNS1, TNR,
PNMA2, YWHAQ, THOP1, MAST3, CUL4B, ZNF345, NKAIN2, NRAS, UQCRQ, EIF2S1, CDKN1B, PIP5K1C, PLXNA1, CRTAM, NEGR1, INTS8, TUB, GBP2, DENR, ALDH3A2, ATP6V0C, CLEC2A, AADACL3, KLK15, BRWD1,
MKKS, PDCD4, RUNX3, TIE1, HSD3B1, CTRC, IGKV1-17, PPIF, ADGRF5, UGT8, SRGAP2, COX7C, HDLBP, HYAL3, PLEKHG2, LGALS3BP, NME4, ENTPD2, CASP2, S100A14, IL36B, NR1H2, LCT, BANF1, CYP2F1,
RCN1, DBNL, YDJC, ARL8B, SLC14A1, STEAP3, EFNA2, CST5, ADAM19, CEBPG, SMAD4, TUBB4B, PSMD14, PHLDA3, FLII, KL, TRNAU1AP, RLBP1, PLXND1, MYOD1, KRT9, RTN4R, WDFY3, ADRM1, PTMS,
ALDH2, CHRDL2, GPRIN3, TAL1, NFIL3, UNG, RAB33B, NPSR1, ADCY8, SLC4A2, GPSM1, GLP1R, ADIPOR2, CPT1A, RAB8A, SPHAR, VPS11, TIMP4, NPPC, VTI1B, MAP3K12, A1BG, MMP15, ENPP1, TACR2,
USF1, CER1, TIPE2, TSPAN5, RAPGEF6, CLN5, PADI3, DAAM1, CALML3, OR51F1, LMCD1, PRSS30P, FGFR4, FBLL1, FFAR1, CRTAP, RECK, RNF19B, IFNE, ADGRV1, MYOG, HYI, MAN2C1, TPM4, CRHR1,
TFAM, SHARPIN, MAMDC4, CST7, CLIC4, MC4R, TMSB10, ARAP2, TREML1, PDE4DIP, ZFPM1, RAB9A, LIPC, CLCA1, ATP2C1, GRIA1, SLC45A2, FKBP5, TREX1, LRP4, LRRC17, TOB2, SRSF1, IL17F, TRIP6,
ABCA4, AKAP10, REG3G, THBS2, SLC38A5, CYP20A1, KMT2E, SEMA4A, AMBN, SPTLC2, TRAF2, POU4F1, PHPT1, TUSC2, KRT8, NGLY1, HTT, IFNA10, RGS19, MMS19, TCF3, USB1, GNAI3, CACNA1H, METRNL,
DYRK1A, UNC50, TGM4, GPX6, NME2, TUT4, SMAD5, CSN3, IGFBP2, APBA3, CD3D, GPT2, TNFRSF19, PIK3IP1, BBC3, USP6, NAPEPLD, ATG12, SLURP1, EPHA3, NOL9, MECP2, GPX8, COPS5, PCYT1A,
USE1, GLA, FBXO21, POSTN, HEY1, ARPP19, CIRBP, SHH, BATF3, IL10RB, MYO9B, GJB4, LYNX1, GLYATL1, DCAF1, ORC1, CPS1, PPP3CA, RGCC, HHAT, DDN, SFRP4, DLG4, ANKRD28, INSL3,
ERF, MNS1, ABCC4, UBR1, SNX1, SNX8, PABPC4, SCN4B, TPMT, TRPM7, MMP16, C8orf48, ACKR5, NOTCH4, VAMP7, UGDH, P2RY13, BMX, NOCT, BATF, GPX3, IGLV2-8, IL12A, PDZD2, TSPAN3,
IFNA6, ARG2, PSME3, FCRLB, MAP4K4, EIF2A, MBTPS2, EREG, BACH2, TERT, FUT2, SP3, GZMM, CNOT3, EDIL3, GJD2, BTF3, COL4A3, TRANK1, EPHA4, UCN, TRIM38, MOBP, PBK, ZNF239,
ZNF233, EFHC1, ADAMTS1, PEPD, PARP9, VPS25, ATP6V0A4, ZBTB25, ANP32B, ICOS, ERAP1, LDHA, SLC5A8, POLI, CASP5, PPP1R15A, SP100, COL3A1, AKR7A3, SEMA3D, ROCK2, ACSBG1, DLL4, NSMAF, GPR6,
MRPL12, DAB2, IPO4, CSPP1, PTGFRN, BBS2, MARS1, HAGH, ZNF79, HMBS, PREX2, AKIP1, IGF1R, PCSK9, HYDIN, RMDN3, TNFRSF25, SH2D3A, PIGR, SERPINA9, PMP2, TWF1, IL6ST, PRG1, CASP6,
DLX6, IER3, IGLV5-48, CRYZ, H2BC6, H2BC10, DMGDH, FCMR, CELF4, RD3, NKTR, CTR9, MIR27B, P2RY4, ADGRL4, MAGEC1, CCNC, CYP4F8, ANXA6, CHPT1, PAK5, SIVA1, S100A10, CWC15, SBNO2,
TTC39A, SGSH, UGCG, REG3A, SSPN, WDR13, KCNN2, MGST1, SLC34A1, RGS16, MTTP, SLC24A4, H2BC8, ITGB5, SLC4A1, TCIM, XYLT1, ASPG, NXPH1, SLAMF7, ZKSCAN1, CTNNB1, TRAFD1, PRKCD, UBN1,
GZMK, LGALS8, RASAL2, FABP9, ZC3H12B, MS4A4A, RHOV, MAP2K6, ILK, TXNDC12, GRPR, CACNA1G, ARAF, LRRK1, SYNJ2BP, NRCAM, NFATC4, COTL1, HSPA12B, DSG1, CDK6, DNAJB9, FLT3LG, DPP9, MDFI,
DBN1, BCL10, HERC2, KSR1, OPTN, DHPS, TMPO, SHE, KIFBP, NAT1, SCN3B, RNF146, PDE7B, RRN3, CROT, PFKM, TANC2, RGS7, IZUMO1R, PASD1, TARP, TCF4, WNT5B, CSNK2A1, CUEDC2,
CXorf66, PDCL, MMEL1, CCND2, LINGO2, WASH7P, S100G, OPN3, PAIP1, P4HA2, MT3, BAG1, PAPOLB, DRD1, HIF1AN, MS4A2, WASHC1, ABCA8, PRELP, GPC3, EIF2AK2, RAPGEF4, HSPA9, HCRT, EBF1,
RPS19BP1, IGHV4-39, KCNMA1, ARHGAP35, RNF17, P2RX5, IGLV3-10, DAGLB, PMP22, HPSE2, ATXN3, WASH6P, ZFP30, EMC3, FBL, APCDD1, SPR, UBA7, SRGAP3, DSC3, UBE2N, DUSP10, GAS2, HK3, CLCN3,
STOM, IGKV3-11, NPC1L1, PGAP3, GIPR, RAMP2, MDH1, MRPL58, RIC3, PTPRCAP, TIGIT, NXT1, BAK1, SDC3, LMAN2, RPS7, DAXX, APEX2, SCNN1B, FAM161A, DCTN1, P3H1, IQGAP1, ABCA12, ARSH,
RNPEP, NLGN1, FCF1, CCN4, COPE, FANCB, APAF1, CTNND1, A1CF, TRIB3, ATP6V1G2, TFAP2A, HOXB2, SMC6, CPE, CABIN1, CYP4F12, DCP2, DHFR, FKBP1A, CHAC1, HPRT1, AP2M1, CHCHD4, P2RY10,
ZNF675, C1orf174, MED17, PPIP5K1, TPO, PRDM1, CORO1B, LTB4R2, AGO2, CFL1, ARB2A, ATAD2, CLEC1B, PPP1R10, RNPS1, CLEC4G, GSTO1, TPH1, SLC8A2, FOLH1, AKAP13, FOSL2, GLRX3, DAND5, AMT,
H2AX, PROM2, FLVCR2, RAF1, RAMP3, FABP7, CAMKV, MBD5, COG8, ZFTRAF1, PISD, BACH1, DSC1, IGLV7-43, NFU1, FMN1, CA1, PLEKHB1

Gene list: phagocyte
A cell, as a white blood cell, that engulfs and consumes foreign material, as microorganisms, and debris. (BRENDA Tissue and Enzyme Source Ontology, BTO_0001044)
